anatomical structure formation involved in morphogenesis
Homo sapiens, Gene Ontology annotations

The developmental process pertaining to the initial formation of an anatomical structure from unspecified parts. This process begins with the specific processes that contribute to the appearance of the discrete structure and ends when the structural rudiment is recognizable. An anatomical structure is any biological entity that occupies space and is distinguished from its surroundings. Anatomical structures can be macroscopic such as a carpel, or microscopic such as an acrosome.

Identifier: GO:0048646
Synonyms: formation of an anatomical structure involved in morphogenesis
Parent terms: is a developmental process; part of anatomical structure morphogenesis
Child terms with annotated genes: angiogenesis (210); formation of primary germ layer (79); somitogenesis (19); blastocyst formation (13); neural fold formation (2); lymphangiogenesis (11); germinal center formation (4); heart valve formation (13); cardiac chamber formation (9); endocardial cushion formation (22); optic cup formation involved in camera-type eye development (2); cellularization (3); retina layer formation (19); cellular component assembly involved in morphogenesis (110); notochord formation (1); neural crest formation (14); prechordal plate formation (1); neural fold elevation formation (2); floor plate formation (1); central nervous system formation (2); hindbrain formation (1); cerebellum formation (1); cranial nerve formation (11); cerebellar granular layer formation (6); cerebellar molecular layer formation (1); cerebellar Purkinje cell layer formation (7); cerebellar cortex formation (14); layer formation in cerebral cortex (9); platelet formation (17); otolith formation (2); tube formation (67); adrenal cortex formation (2); tendon formation (2); animal organ formation (16); formation of anatomical boundary (2); Spemann organizer formation (3); limb bud formation (7); endocardium formation (3); trabecula formation (10); mammary gland bud formation (1); ectodermal placode formation (6); embryonic camera-type eye formation (9); fungiform papilla formation (2); kidney rudiment formation (2); renal vesicle formation (3); renal capsule formation (1); primitive streak formation (6); amelogenesis (16); dentinogenesis (4); angiogenic sprout fusion (1); morula formation (3)
Aspect: biological process
Further genes annotated only to more specific terms: 609
Evidence codes: IEA electronic annotation; ISS sequence or structural similarity

Genes annotated directly (2):
- GATA3 (GATA binding protein 3): involved in, ISS
- LHX1 (LIM homeobox 1): involved in, ISS

Genes annotated directly: involved in, IEA (15):
- ITGB4 (integrin subunit beta 4)
- SOX7 (SRY-box transcription factor 7)
- SOX18 (SRY-box transcription factor 18)
- TCAP (titin-cap)
- FAT3 (FAT atypical cadherin 3)
- SOX17 (SRY-box transcription factor 17)
- EFNB2 (ephrin B2)
- LRP6 (LDL receptor related protein 6)
- ADGRG1 (adhesion G protein-coupled receptor G1)
- ITGB2 (integrin subunit beta 2)
- PROX1 (prospero homeobox 1)
- ACTN1 (actinin alpha 1)
- ZFPM1 (zinc finger protein, FOG family member 1)
- PROX2 (prospero homeobox 2)
- ACTN2 (actinin alpha 2)
